GO term: DNA 5'-adenosine monophosphate hydrolase activity
Species: Schizosaccharomyces pombe
Database: Gene Ontology annotations
Description: Catalysis of the reactions: a 5'-end adenosine-5'-diphospho-5'-2'-deoxyribonucleoside-DNA + H2O = a 5'-end 5'-phospho-2'-deoxyribonucleoside-DNA + AMP + 2 H+; and: a 5'-end adenosine-5'-diphospho-5'-ribonucleoside-2'-deoxyribonucleotide-DNA + H2O = a 5'-end 5'-phospho-ribonucleoside-2'-deoxyribonucleotide-DNA + AMP + 2 H+. Nucleophilic release of a covalently linked adenylate residue from a DNA strand, leaving a 5' phosphate terminus.
Identifier: GO:0033699
Synonyms: DNA 5'-adenylate hydrolase activity
Parent terms: is a pyrophosphatase activity
Aspect: molecular function
Evidence codes: IBA biological aspect of ancestor; IDA direct assay; IEA electronic annotation

Genes annotated directly (1):
- hnt3 (aprataxin-like protein): enables, IDA PMID:21984210; IDA PMID:24362567; IDA PMID:26007660; IEA; 1 more
